Gene list: EPI-1962-1 (PRKD2)
Species: Homo sapiens
Database: Harmonizome dataset NURSA Protein Complexes
Set type: protein complex
Association: protein-protein complex associations by identification of protein in complex recovered using IP-MS
Measurement: protein complex by immuno-precipitation followed by mass spectrometry

Genes (145):
HNRNPK, KDM8, UBXN1, ASB2, HRNR, RPA2, RPL24, DDX39A, ACTG1, RPL23A, RUVBL2, PCBP1, RBBP4, PCBP2, ACTL6A, LCN1, EEF1A1, NOLC1, EBNA1BP2, NOP2, DSP, ASAP2, FIS1, POLR1C, ALYREF,
RFC2, RPL10A, MKI67, CLCF1, RPL7, RFC4, FLG2, POLR1E, CLTC, NAT10, RFC5, CAST, TOP2B, DSG1, PARD6G, TUBB3, DHX9, ZEB1, LMNA, RPS2, NDRG1, EPO, RPS3A, DBF4B, TUBB,
PUM1, CCDC80, PWP2, POLR2E, KIAA0408, NUMA1, HNRNPU, RPL31, RPL12, METTL3, EXOSC1, UBQLN1, RPS4X, EXOSC10, RPLP0, TRIP13, RPS11, TOP2A, NHP2, MDN1, NUCLEOLIN, MYL6, RPS8, FBL, MYH9,
IDH3B, POLDIP3, TUBB4B, CALHM3, GAPDH, FLNA, RAB37, MYH10, PRKD3, DKC1, RPS18, PRKD2, RPS13, RFC1, MDC1, GTF2I, RPL27, EXOSC9, MTREX, ENPP2, TBL3, MLX, CDC5L, NPM1, RPL13,
MYL12B, PGAM5, PNPLA5, RPS23, EXOSC2, PRDX2, SYNE2, TUBA1C, PRPF19, RPL11, KANK2, HSPA5, DCD, TUBA8, PTBP3, VIM, RPL3, MARS1, OSMR, TOP1, HSPB1, NMI, RPS14, SNX25, H2BC10,
WDR36, EIF4A1, HSP90AB1, RPL22, RPS16, KIFC2, ACTBL2, PCMT1, LAMTOR3, HSPA1A, RPL7A, SPCS2, TUBA4A, DDX5, EPRS1, DDX21, HSPA8, HSPA6, TCOF1, UNC13B
